# backbone

Organism: Homo sapiens
Source: Harmonizome dataset GeneRIF Biological Term Annotations
Set type: biological term
Association: gene-biological term associations from literature-supported statements describing functions of genes
Measurement: association by literature curation

Genes (88):
AGO1, AKAP13, APP, AR, B4GALT2, CALCA, CD44, CDC42, CFTR, CGA, CHFR, CNR1, CPA2, CPB1, CRYGD, CSTA, CTSL, CYP17A1, DGKG, DHFR, DMTN, DRD2, DUSP10, EGFR, ESD,
FABP5, FABP7, FBN1, FYN, GABARAP, GAL3ST3, GOT2, GRB7, HLA-DQB1, IAPP, IGFBP2, IL33, ISG15, KCNE2, KCNQ1, KCNQ2, KCNQ4, LGALS1, LGALS3, LHCGR, MAPK1, MED25, MYO15A, NFYA, NFYB,
NFYC, NOXO1, NRAS, NRG1, OGT, P2RY11, PABPC1, PEA15, PIN1, POLH, POLL, PRL, PRNP, PTBP1, PTK6, PTPN7, RAB5A, RALB, REG3A, RHEB, S100A13, SBDS, SGTA, SH2D1A, SLAMF1,
SLC19A2, SLC5A1, SLC7A14, SLC7A2, SPTLC3, TNFRSF10B, TP53, TP63, TP73, UBE2A, UBE2G2, UCHL3, UNG
